Organism: Mus musculus
Source: miEAA, GO Annotations indirect mature

microRNAs (4):
mmu-miR-1b-5p, mmu-miR-329-3p, mmu-miR-362-3p, mmu-miR-760-5p

microRNA set: peptidyl-arginine methylation, to asymmetrical-dimethyl arginine (GO:0019919)
